galactosylceramide sulfotransferase activity
Homo sapiens, Gene Ontology annotations

Catalysis of the reaction: 3'-phosphoadenosine 5'-phosphosulfate + a galactosylceramide = adenosine 3',5'-bisphosphate + a galactosylceramidesulfate.

Identifier: GO:0001733
Synonyms: cerebroside sulfotransferase activity; galactosylceramide sulphotransferase activity
Parent terms: is a galactose 3-O-sulfotransferase activity
Aspect: molecular function
Evidence codes: EXP inferred from experiment; IBA biological aspect of ancestor; IDA direct assay; IEA electronic annotation; ISS sequence or structural similarity; TAS traceable author statement

Genes annotated directly (4):
- GAL3ST1 (galactose-3-O-sulfotransferase 1): enables, IDA PMID:8830034; EXP PMID:9030544; TAS; IEA; 2 more
- GAL3ST2 (galactose-3-O-sulfotransferase 2): enables, IEA
- GAL3ST3 (galactose-3-O-sulfotransferase 3): enables, IEA
- GAL3ST4 (galactose-3-O-sulfotransferase 4): enables, IEA
